Organism: Drosophila melanogaster
Source: FlyEnrichr library GO Biological Process 2018
Set type: genes annotated to a Gene Ontology biological process

Genes (17):
msl-3 bsd dpn msl-2 Hmt4-20 mle Unr Mettl3 mof msl-1 ocm CTCF Sxl Trl Spt5 vir egg

Set: regulation of gene expression, epigenetic (GO:0040029)
